Beta ketothiolase deficiency
Homo sapiens, Enrichr library Rare Diseases AutoRIF Gene Lists

Set type: genes associated with a disease
Resource: https://amp.pharm.mssm.edu/geneshot/

Genes (17):
- ACADVL (acyl-CoA dehydrogenase very long chain)
- ACAT1 (acetyl-CoA acetyltransferase 1)
- C3 (complement C3)
- C5 (complement C5)
- CBLB (Cbl proto-oncogene B)
- CBLC (Cbl proto-oncogene C)
- CBLIF (cobalamin binding intrinsic factor)
- CPT2 (carnitine palmitoyltransferase 2)
- CTNS (cystinosin, lysosomal cystine transporter)
- GALNS (galactosamine (N-acetyl)-6-sulfatase)
- HSD17B10 (hydroxysteroid 17-beta dehydrogenase 10)
- MADD (MAP kinase activating death domain)
- MAK (male germ cell associated kinase)
- MCC (MCC regulator of Wnt signaling pathway)
- MGA (MAX dimerization protein MGA)
- MMUT (methylmalonyl-CoA mutase)
- TG (thyroglobulin)
